Compounds and their targets, Probes & Drugs
Organism: Homo sapiens

GW681251X: TGFBR1 (inhibitor; biochemical pActivity 6.07)
GW-6604: TGFBR1 (inhibitor; biochemical pActivity 6.2); CDC7 (inhibitor; biochemical pActivity 5.73); PIK3CD (inhibitor; biochemical pActivity 6.89)
ontunisertib: TGFBR1 (inhibitor; biochemical pActivity 7.0)
GW812171X: TGFBR1 (inhibitor; biochemical pActivity 7.17); ACVR1B (inhibitor; biochemical pActivity 6.92)
PMID16539403C15b: TGFBR1 (inhibitor; biochemical pActivity 7.1; cellular pActivity 7.1); TGFBR2 (inhibitor; biochemical pActivity 6.45; cellular pActivity 6.45); MAP3K20 (inhibitor; biochemical pActivity 6.15)
LY-3200882: TGFBR1 (inhibitor; biochemical pActivity 7.42; cellular pActivity 7.08)
LY2109761: TGFBR1 (inhibitor; biochemical pActivity 7.42; cellular pActivity 7.8); TGFBR2 (inhibitor; biochemical pActivity 6.52)
tosposertib: TGFBR1 (inhibitor; biochemical pActivity 7.94)
HM-279: TGFBR1 (inhibitor; biochemical pActivity 8.33; cellular pActivity 7.67); NTRK3 (biochemical pActivity 7.1); AURKC (biochemical pActivity 7.37)
ITD-1: TGFBR2 (cellular pActivity 6.07)
PD120468: TGFBR2 (cellular pActivity 6.25)
PMID26560530-Compound-13: TGM1 (biochemical pActivity 4.77); F13A1 (biochemical pActivity 6.21)
PD139584: TGM1 (biochemical pActivity 5.05); TGM2 (covalent; biochemical pActivity 4.04); F13A1 (covalent; biochemical pActivity 5.17)
PD138837: TGM1 (covalent); TGM2 (covalent)
PD138839: TGM1 (covalent); TGM2 (covalent)
PD138841: TGM1 (covalent); TGM2 (covalent)
PD138843: TGM1 (covalent); TGM2 (covalent)
PD138845: TGM1 (covalent); TGM2 (covalent)
PD138847: TGM1 (covalent); TGM2 (covalent)
PD138849: TGM1 (covalent); TGM2 (covalent)
PD139029: TGM1 (covalent); TGM2 (covalent)
PD139031: TGM1 (covalent); TGM2 (covalent)
PD139033: TGM1 (covalent); TGM2 (covalent)
PD139035: TGM1 (covalent); TGM2 (covalent)
PD139037: TGM1 (covalent); TGM2 (covalent)
PD139038: TGM1 (covalent); TGM2 (covalent)
PD139040: TGM1 (covalent); TGM2 (covalent)
PD139042: TGM1 (covalent); TGM2 (covalent)
PD139044: TGM1 (covalent); TGM2 (covalent)
PD139046: TGM1 (covalent); TGM2 (covalent)
PD139048: TGM1 (covalent); TGM2 (covalent)
PD139050: TGM1 (covalent); TGM2 (covalent)
PD139052: TGM1 (covalent); TGM2 (covalent)
PD139054: TGM1 (covalent); TGM2 (covalent)
PD139056: TGM1 (covalent); TGM2 (covalent)
PD139058: TGM1 (covalent); TGM2 (covalent)
PD139060: TGM1 (covalent); TGM2 (covalent)
PD139062: TGM1 (covalent); TGM2 (covalent)
PD139064: TGM1 (covalent); TGM2 (covalent)
PD139066: TGM1 (covalent); TGM2 (covalent)
